Limited knee extension
Homo sapiens, Human Phenotype Ontology gene annotations

Reduced ability to extend (straighten) the knee joint.

Identifier: HP:0003066
Synonyms: Limited knee straightening
Parent terms: is a Limitation of knee mobility

Genes with this phenotype in their diseases (26):
- PCDH19 (protocadherin 19): Dravet syndrome (ORPHA:33069, occasional)
- SLC32A1 (solute carrier family 32 member 1): Genetic epilepsy with febrile seizure plus (ORPHA:36387, very rare)
- DPYSL5 (dihydropyrimidinase like 5): Ritscher-Schinzel syndrome 4 (OMIM:619435, 1/8)
- FGF13 (fibroblast growth factor 13): Genetic epilepsy with febrile seizure plus (ORPHA:36387, very rare)
- DYM (dymeclin): Dyggve-Melchior-Clausen disease (ORPHA:239, occasional)
- ADGRV1 (adhesion G protein-coupled receptor V1): Genetic epilepsy with febrile seizure plus (ORPHA:36387, very rare)
- SCN2A (sodium voltage-gated channel alpha subunit 2): Dravet syndrome (ORPHA:33069, occasional); Genetic epilepsy with febrile seizure plus (ORPHA:36387, very rare)
- SCN1A (sodium voltage-gated channel alpha subunit 1): Dravet syndrome (ORPHA:33069, occasional); Genetic epilepsy with febrile seizure plus (ORPHA:36387, very rare)
- CPA6 (carboxypeptidase A6): Genetic epilepsy with febrile seizure plus (ORPHA:36387, very rare)
- ATP7A (ATPase copper transporting alpha): occipital horn syndrome (OMIM:304150)
- GPC6 (glypican 6): autosomal recessive omodysplasia (OMIM:258315)
- COL9A3 (collagen type IX alpha 3 chain): epiphyseal dysplasia, multiple, 3 (OMIM:600969, 4/8)
- SLC13A1 (solute carrier family 13 member 1): hyposulfatemia with skeletal dysplasia (OMIM:621654, 1/1)
- STX1B (syntaxin 1B): Genetic epilepsy with febrile seizure plus (ORPHA:36387, very rare)
- SCN9A (sodium voltage-gated channel alpha subunit 9): Dravet syndrome (ORPHA:33069, occasional); Genetic epilepsy with febrile seizure plus (ORPHA:36387, very rare)
- HCN1 (hyperpolarization activated cyclic nucleotide gated potassium channel 1): Genetic epilepsy with febrile seizure plus (ORPHA:36387, very rare)
- SCN1B (sodium voltage-gated channel beta subunit 1): Dravet syndrome (ORPHA:33069, occasional); Genetic epilepsy with febrile seizure plus (ORPHA:36387, very rare)
- GABRA1 (gamma-aminobutyric acid type A receptor subunit alpha1): Dravet syndrome (ORPHA:33069, occasional)
- EZH2 (enhancer of zeste 2 polycomb repressive complex 2 subunit): Weaver syndrome (OMIM:277590, 2/3)
- GTPBP2 (GTP binding protein 2): Jaberi-Elahi syndrome (OMIM:617988, 5/12)
- PRRT2 (proline rich transmembrane protein 2): Genetic epilepsy with febrile seizure plus (ORPHA:36387, very rare)
- CSGALNACT1 (chondroitin sulfate N-acetylgalactosaminyltransferase 1): skeletal dysplasia, mild, with joint laxity and advanced bone age (OMIM:618870, 1/2)
- FBN2 (fibrillin 2): congenital contractural arachnodactyly (OMIM:121050, 38/45)
- GABRG2 (gamma-aminobutyric acid type A receptor subunit gamma2): Dravet syndrome (ORPHA:33069, occasional); Genetic epilepsy with febrile seizure plus (ORPHA:36387, very rare)
- GTPBP1 (GTP binding protein 1): neurodevelopmental disorder with characteristic facial and ectodermal features and tetraparesis 1 (OMIM:620888, 1/2)
- GABRD (gamma-aminobutyric acid type A receptor subunit delta): Genetic epilepsy with febrile seizure plus (ORPHA:36387, very rare)
